oxidoreductase activity, acting on paired donors, with oxidation of a pair of donors resulting in the reduction of molecular oxygen to two molecules of water
Schizosaccharomyces pombe, Gene Ontology annotations

Catalysis of an oxidation-reduction (redox) reaction in which hydrogen or electrons are transferred from each of two donors, and molecular oxygen is reduced to two molecules of water.

Identifier: GO:0016717
Parent terms: is a oxidoreductase activity, acting on paired donors, with incorporation or reduction of molecular oxygen
Child terms with annotated genes: acyl-CoA desaturase activity (1); sphingolipid delta-4 desaturase activity (2); sterol desaturase activity (3)
Aspect: molecular function
Evidence codes: IEA electronic annotation

Genes annotated directly (1):
- ole1 (acyl-coA desaturase): enables, IEA

Further genes annotated to more specific terms (5):
- dsd1 (dihydroceramide delta-4 desaturase)
- erg31 (C-5 sterol desaturase Erg31)
- erg32 (C-5 sterol desaturase Erg32)
- erg5 (C-22 sterol desaturase Erg5)
- sur2 (sphingosine hydroxylase/sphingolipid delta-4 desaturase Sur2)
